Organism: Escherichia coli K-12
Source: Gene Ontology annotations
Aspect: biological process
Evidence codes: IBA biological aspect of ancestor; IEA electronic annotation; IMP mutant phenotype

Genes annotated directly (1):
- proS (proline--tRNA ligase): involved in, IMP PMID:6991867; IEA; IBA

GO term: prolyl-tRNA aminoacylation
The process of coupling proline to prolyl-tRNA, catalyzed by prolyl-tRNA synthetase. The prolyl-tRNA synthetase is a class-II synthetase. The activated amino acid is transferred to the 3'-OH group of a methionine-accetping tRNA.
Identifier: GO:0006433
Parent terms: is a tRNA aminoacylation for protein translation
